Gene set: Non-arthropod borne lymphocytic choriomeningitis
Species: Homo sapiens
Database: Enrichr library DisGeNET
Set type: genes associated with a disease
Resource: https://www.disgenet.org

Genes (51):
GYPC, FOXP3, PSMB10, ADAR, CTLA4, IL7, IRF3, TNF, STX11, CDC42, CSF2, RPAIN, IRF2, PRF1, IFNG, ERVW-1, FOXO3, STAT2, MTOR, VHLL, GZMB, ERVK-6, AGFG1, EGR2, RIPK1,
IFNA1, CPVL, KRT1, DUSP10, CABIN1, EOMES, CD44, ERVK-20, KDM6A, PLAAT4, MLANA, MBP, WAS, HLA-A, SELL, STAT1, DCAF1, IL7R, MICE, IRF9, IFNA13, TRAF1, RIGI, FAS, RALBP1,
CD27
